factor V deficiency
Rattus norvegicus, Alliance of Genome Resources disease annotations

A deficiency of blood coagulation factor V (known as proaccelerin or accelerator globulin or labile factor) leading to a rare hemorrhagic tendency known as Owren's disease or parahemophilia. It varies greatly in severity. Factor V deficiency is an autosomal recessive trait. (Dorland, 27th ed)

Identifier: DOID:2216
Synonyms: Factor V Deficiencies; hereditary hypoproaccelerinaemia; labile deficiency; labile factor deficiencies; Labile Factor Deficiency; LOW FACTOR V
Parent terms: is a autosomal recessive disease; is a hemorrhagic disease; is a Inherited Blood Coagulation Disease; is a Coagulation Protein Disorders
Child terms with annotated genes: Quebec platelet disorder (1)
Evidence codes: IEA electronic annotation

Associated genes (3):
- F5 (coagulation factor V): implicated via orthology, IEA based on F5 (Hsa), F5 (Mmu), f5 (Dre)
- Lman1 (lectin, mannose-binding, 1): implicated via orthology, IEA based on LMAN1 (Hsa)
- Tfpi (tissue factor pathway inhibitor): marker via orthology, IEA based on TFPI (Hsa)

Further genes annotated to more specific terms (1):
- Plau (plasminogen activator, urokinase)
